Celf2
Rattus norvegicus, miEAA, miRTarBase mature

microRNAs (2):
rno-miR-144-3p, rno-miR-451-5p
